# Endothelial cell, Blood, Lung Cancer

Organism: Mus musculus
Source: CellMarker 2.0
Tissue: Blood
Condition: Lung Cancer

Marker genes (3):
- Ly6c1 (lymphocyte antigen 6 family member C1): experiment (PMID 35145525)
- Mcam (melanoma cell adhesion molecule): reported as CD146; experiment (PMID 35145525)
- Pecam1 (platelet/endothelial cell adhesion molecule 1): experiment (PMID 35145525)

Cell Ontology: CL:0000115
Papers: Picturing of the Lung Tumor Cellular Composition by Multispectral Flow Cytometry. Frontiers in immunology 2022 (PMID 35145525)
